# SAM-dependent methyltransferase RsmB/NOP2-type

Organism: Homo sapiens
Source: Enrichr library InterPro Domains 2019
Set type: genes whose proteins contain a domain or belong to a family
Resource: https://www.ebi.ac.uk/interpro/

Genes (9):
NSUN5, NSUN2, NSUN5P2, NSUN5P1, NSUN7, NOP2, NSUN3, NSUN6, NSUN4
